Organism: Homo sapiens
Source: Harmonizome dataset TISSUES Curated Tissue Protein Expression Evidence Scores
Set type: tissue
Association: protein-tissue associations by integrating evidence from manual literature curation
Measurement: association by literature curation

Genes (33):
SH3BGRL3 FRMD6 BNIP3L AIG1 COPS7A LITAF PRELID1 VPS25 RNF31 TMEM45A TMEM9 RNF4 NUCLEOLIN GJB6 ANGPTL4 KLF2 SGK1 ZNF271P TECR TSC22D3 KRT75 EIF2AK1 ARL6IP5 RAB23 ALOX12B
CCDC80 SUGCT DZANK1 GHITM DDR2 ELP5 USP15 SAP18

Set: hair follicle
The tubular epithelial sheath that surrounds the lower part of the hair shaft and encloses at the bottom a vascular papilla supplying the growing basal part of the hair with nourishment. (BRENDA Tissue and Enzyme Source Ontology, BTO_0000554)
